# ABprpaapaa

Organism: Caenorhabditis elegans
Source: Alliance of Genome Resources curated wild-type expression

embryonic cell

Genes expressed here (3):
- egl-18 (Putative transcription factor egl-18): (Nematoda Life Stage, in situ reporter) PMID:11532911
- elt-6 (Transcription factor elt-6): (Nematoda Life Stage, in situ reporter) PMID:11532911
- ten-1 (EGF-like domain-containing protein;Teneurin-1;Tox-GHH domain-containing protein): (Nematoda Life Stage, in situ reporter) PMID:15936327

Identifier: WBbt:0005875
Parent terms: is a embryonic cell
